Organism: Homo sapiens
Source: Harmonizome dataset CTD Gene-Chemical Interactions
Set type: chemical
Association: gene-chemical associations by manual literature curation
Measurement: association by literature curation

Genes (1022):
UBE2L3, ALOXE3, ARHGAP5, STEAP3, PGLYRP2, CELF6, ATP4B, CKS2, ASB6, FBXO32, CRISPLD2, SHANK1, PPARA, FECH, SRMS, RGS17, CYP2C19, LRR1, MAFF, PYGB, CCNG1, GCFC2, WIPI2, SLC2A4RG, KDELR1,
CACNA1G, SRRT, ADORA2B, BZW1, B4GALT4, DPH2, ZHX1, EDN3, MXD1, BUD23, FAIM, ARID1A, MYC, LRRC8D, TNNT2, RGS10, APBB3, SFXN5, CMTR1, USB1, SLC29A4, TMSB10, SLC6A4, POLE, CHAT,
VSX2, FBXO2, NRXN2, SLC19A1, CAMK2N2, RTEL1, KLC2, RBM15B, ANGPT4, INKA1, HENMT1, COX14, NKG7, PAFAH1B3, FAM124A, DUSP1, AUP1, ZNF263, RGL2, WNT10A, DEPP1, PHLDA2, SSBP3, TXNDC17, APLP2,
VARS1, DUSP7, SAMD12, RSPO1, DUSP3, PAPOLA, UTP18, ZNF540, TLR4, CPNE7, CDC7, PPP4C, RACK1, PDLIM7, H3C1, C3orf22, HTR1A, CDC37, NDRG2, POLG, HDAC3, UBE2Z, KISS1, RASL12, RAB3IL1,
DALRD3, MAPKAPK3, WDR45B, MN1, ELOVL1, NIPA2, MCF2L, NET1, SLC27A3, TDP1, FBXL14, EIF5A, POLD4, RCOR2, CDH8, MRPS34, SAMD4A, PRMT1, REEP5, TRA2A, TMEM38A, CYP1A1, TTLL12, PIK3R2, NDUFAF3,
CD58, CNNM3, FGFR3, SEMA7A, C1orf159, HEYL, TRIM59, TSPEAR, DIPK1B, DGAT1, MXD3, NUDT14, VPS18, MYH10, RFX3, DPYS, CIRBP, SNCG, BAX, SLC31A1, ACTN1, WDTC1, SPATC1L, LILRA3, ANTKMT,
HMGN2, KCNA1, PRKCZ, MDK, CDK4, GTF3C1, FZR1, SSTR4, ATP2B3, NTNG2, LYN, WDR83, TEX13B, NR6A1, SRF, PAF1, DSN1, BRF1, LYPD2, WDR3, AZGP1, GSTM3, INTS11, CAMTA2, CCDC106,
RILP, CDH5, CDH7, PHKA2, PLPPR2, FCHSD2, NPR2, CKB, ASL, SPATA2L, GPSM3, IL12A, TEAD2, AP2A2, LINC02908, TPSAB1, ESRRA, ADISSP, TSNARE1, EHD1, KHSRP, PSMD3, GNB1, GPC1, KCNJ15,
RPS16, HS3ST3B1, PIAS3, PFKP, CYP4X1, ST3GAL4, WSB2, AMZ2, STIP1, C1orf174, MAP3K11, TMEM176B, SPHK1, SOX12, RXRB, NR2C2, MIDEAS, SEMA3B, MEPCE, NAGPA, RNF181, LCMT2, C2CD2L, ZNF652, SLC40A1,
HAGH, SHB, GFUS, PISD, TFIP11, INF2, KLK15, SAMHD1, ZNF526, AK4, ERLIN2, ABCC4, TRIM3, C11ORF48, ZNF367, FOXM1, RASSF5, KDELR3, GIT1, HES6, SRRM2, ACTMAP, KCNK1, ZNF7, NGF,
WFDC2, CCDC142, CD44, ARHGAP45, ESR1, ABHD2, BGN, MUS81, CAPN10, UROD, CCDC22, ZNF687, TRPM4, TMCC2, ALX4, AQP6, CHD4, PABPC3, WDR6, MEX3B, TP73, EPHA10, ZNF576, TNF, FBXO5,
STUB1, CSNK2A2, MED27, ERGIC3, SP4, ARRDC2, MLEC, ENTREP3, C19orf48P, REV3L, KLF15, TBC1D10B, UVRAG, SIGLEC10, GNAO1, QPCTL, SPTBN4, RAC2, OXCT2, MYEOV, BCL7A, XKR8, PDIA5, SACM1L, DDR1,
GLYR1, GABBR2, BRI3, CTSZ, WFDC1, PSMC4, ZNF696, CDCA4, ZIM2, NUP188, DOK4, GMIP, HNF1B, PITX3, IGF2BP1, KLK5, SRRM1, GAS6, ZNF646, IL4, GPI, TNFAIP1, ERP29, PLEKHG2, LINC01547,
PRKD2, EMSY, EDC4, MMP15, GSE1, POU2F2, RAB1A, CCDC107, RRBP1, CNNM2, CBX3, GPR35, CCNA1, S1PR2, FBN3, ART5, TPRG1L, C10orf95, JUND, INSRR, CDRT15P3, TLR8, HCN4, SLCO4A1, UBE2D2,
DHX40, SMG7, IRS2, SBNO2, PAX6, ELK3, RNF44, MGAT5B, NFKB2, RING1, ARFIP1, UCHL5, RNF32-DT, MRPL23, NUDT22, BRD2, SQSTM1, EGR1, ATP2A3, JAKMIP3, LOXL2, TTC19, ATRX, HEMK1, TP53AIP1,
POU4F2, SLC38A1, F3, GTF2F1, CNN2, PRR3, UBE2Q1, PIDD1, ARSA, SCARB1, LGALS1, PPFIA3, RECQL4, FCN2, LSM4, DDX17, PPM1J, TRAPPC3, RAP2A, ENO1, SCD5, MXD4, KNDC1, BCHE, FOXI1,
CYP3A4, CHRND, RAB5A, HSD11B1L, FNTA, VWC2, ARHGEF16, TGM2, CNDP2, APEH, RANBP1, G3BP1, MGMT, H2AC18, MED26, ABHD6, STX10, TNFAIP2, TTPAL, PAICS, CEP57, ACHE, NOC4L, LTK, CAPN15,
FLT3LG, MX2, PIM2, TECR, BCAP31, PLCB1, HOXA13, CYSTM1, CLDN6, VASH1, PHPT1, ATP1A1, OTOF, FANCE, POLR2L, DEXI, TMEM38B, BANP, PTBP1, WWC2-AS2, PLEKHJ1, PACSIN2, IGHG1, SEMA4C, IKBIP,
DDX39A, LGALS4, NEFH, RPL12, VHL, CD151, PAEP, TIMM8B, TMEM268, ZDHHC24, BCL3, CEBPE, MEDAG, ALDH3B1, TOR3A, ABCA2, RALA, CTDSP1, CNFN, PIN1, PILRA, TOMM40, SMARCE1, EOLA1, ZNF454,
ISCA1, PSMB2, GNL3L, IQSEC1, FOXD4L4, TINF2, B4GALNT3, HHATL, PPP5C, ADAM22, MLF2, ADCY9, IL2, TRIP13, PUS1, FERMT2, NAT10, ZDHHC8BP, BCL7C, INS, LMNA, JUNB, TRIM28, MAPK1, CASKIN2,
PLXDC1, VASN, MYLK3, FASN, ALDH1B1, UROC1, OTOP2, BAIAP3, TMPRSS2, KRT78, COX8A, TUB, SEMA3G, SLC6A9, FASTK, ELL, ADAMTSL4, PAN3, TRIP11, CYBA, PADI1, PON1, TCIRG1, PPP2R5B, LINC01140,
TRMT2B, PPP2CA, FKBP2, IL10, HTR2A, EEF2K, TAB1, LOXL1, NACC2, FGF22, FYN, NTSR1, ZNF785, HHEX, DNAJB2, CDH24, LTF, PBX2, NCKIPSD, WDR83OS, YJU2B, NUTF2, GJB4, LSP1, DOHH,
ZNF436-AS1, TMEM98, MRAP2, TESK1, PDP2, PCDH12, KIAA1191, ANP32A, LINC00313, CRHR1, SLC4A2, RAX, FSCN1, MYD88, EDF1, ATP6V0A2, UNC5C, SLC46A2, NBL1, SLC67A1, ZNF180, ZNF124, YIF1A, RNF4, IGSF9,
LILRA4, SETD3, CLIP2, AGXT, TUBA4A, CDC42EP1, PCDH1, TM9SF1, GCNT2, SIN3A, KCTD8, CUX2, DDB1, EFHD2, MON1B, OVCA2, TP53I11, RUNX3, NFATC3, SERPINA1, BCL2L13, MYO9A, FBXO3, PRDM10, RBM34,
SYT8, TEDC1, SKIL, LANCL3, RPS2, SF3A1, PHLDA1, AP3B2, GPRC5B, PTCH1, ICAM5, HNRNPH1, PPM1F, GALNS, STRBP, SUV39H1, E2F4, WEE1, HNRNPL, ARHGEF17, SLC25A47, MRPL20, SLC35E4, DPP7, SUOX,
RGS19, RPP25, QRICH1, SH2B3, CDCP1, IFNG, VPREB1, GAS2L1, ABCB1, SCAMP1, PCSK5, B4GALT1, SORD, CITED4, GATA5, GSTM4, VPS26B, HSPA5, TRMT1, BET1L, RAP1GAP, PLP2, SPSB2, SLC38A6, TMEM141,
TNFRSF25, TENT5C, HDDC3, ANKLE1, RBM38, TNFRSF12A, TKT, JTB, CYP1A2, DCXR, PRR22, DUOXA1, SEC14L3, BMS1, GMDS, SGMS1, NXPH3, ABCB9, PLK1, CPLX2, ATP11B, SH3BP1, KCNA2, DMTN, JPT2,
ABHD14A, COPB2, ISCU, CANX, DOLPP1, STX1A, HYOU1, DGCR8, AQP7, ERI1, HSPB1, NPAS1, BCL2L12, ZFAND6, NIT1, NNAT, ZNF324, CASP3, CRAT, PICK1, DEDD2, MEGF8, ZMYM5, LIG1, MOXD1,
FARP2, DDIAS, TMEM256, ARHGEF10L, CACNG4, UTP14A, CCNE2, GALK1, TCF7, CDCA8, S100A7, GMPPB, SNAPC2, SCUBE3, ZC3H10, STAG1, DYRK2, CD2BP2, TGIF2, COL23A1, KLF16, TNFRSF10C, NOP2, PIGQ, SYNC,
BPIFB2, COA8, GSK3B, PCSK4, ACO1, FAM167A, NAA80, EHD2, AKT1, PTEN, TRMT112, FGF17, POLR2F, DNM2, KCNK5, WDR7, CARD9, COL4A3, AP3D1, BPI, DAXX, PID1, RFK, IQGAP2, PPP4R2,
NFYA, MFSD8, IFRD2, KDM3A, ATM, PSD, AP1M1, TREX1, OPN4, SLC12A7, CYCS, RNF207, AXIN1, KIF1C, TAF6, PELI2, EIF2AK2, DUSP18, CHTOP, PCDH7, CHRD, PYROXD2, ENO3, POU3F1, AIFM3,
PARP16, ITPKA, CCND1, GNPNAT1, PHOSPHO1, INPP5E, ZCCHC17, ARPC5L, KDM4B, ILF3, PNPLA7, EGLN3, PAPOLG, MAN1B1, SLC22A8, SLC16A13, RASSF1, XK, ZFAND2A, MOB3B, LSM7, AP4M1, DNAAF2, FUOM, CDC20,
SH3GL1, PRSS27, RNF139, DBN1, BORCS6, TRPM5, ICAM2, AK1, TRAF7, FLII, MAPK11, GLRX3, PROKR2, NIFK, PLD4, SLC10A3, MAP2K7, HACD1, GLI4, VIM, ADRM1, SAMD14, CHST2, CCDC28B, KRT14,
GPSM1, CYP2C9, EIF3K, BCAR1, KIT, RGS3, TRRAP, KRT17, SHISA5, STRA13, UBE2S, SLFNL1, ZGPAT, CPNE8, ALDOA, NEUROG3, EPAS1, CYP4F2, FLOT2, CDKN1A, CPEB2, CRIP2, TSC22D2, TTC16, PCNA,
NKX2-2, B3GAT2, FNDC11, GCAT, PPP1R15A, MIR22HG, CCDC57, SSR2, NAPA, BZW2, KLK8, PPP2R5D, IFT27, ST3GAL2, SNCB, DHRS1, ARPC5, FHL3, TRPV3, ADSL, KIF12, PAOX, SLC25A29, TCFL5, AQP12A,
C19orf33, CDKN1C, CYP2B6, EXOSC4, GPT2, SACK1A, YWHAE, U2AF1L4, TAX1BP3, CEP68, CNKSR2, TMEM147, MAP1B, DOK1, TMEM61, PPP2CB, UBE2B, PDCD5, TUT1, GALNT18, ULBP2, LPIN2, GALT, UNG, PCMT1,
FAHD2B, MAGED4, DNAJB1, CTNS, MVD, CFAP298, NSUN5, AMER1, WDFY2, TMEM80, RHOQ, NINJ1, DNAJA2, PQBP1, CEACAM5, PTK2B, PHACTR3, BNIP3, FIBCD1, PHETA1, TRIR, FAAH, UPF1, DIDO1, ATP5IF1,
GCH1, RTN4RL2, ZFPM1, LHX5, ATP12A, KCTD15, ATG101, CINP, AGO2, AKTIP, WRAP53, IDH3G, LDB3, ITGA11, LY6D, EFNA1, NR5A1, PCBP4, KRI1, SNAI1, FBXW5, CES2, GBA2, UNC45A, TIMP2,
EFNA2, ZNF688, TUBB4A, SP1, CFL1, POGLUT2, FOXO3, DOCK4, PEG10, FEN1, GFOD2, GATA6, ATP8B2, HMBS, DDA1, HES4, ARAF, FAAP20, ZNF703, DGKE, ABHD18, IL12B, TBC1D14, MIEF2, LSS,
UBL4A, KMT2A, NDUFB10, PEDS1, CPNE2, MIF, TTL, SMPD4, FGF1, ABCF3, CYP2S1, TMC2, TSSC4, NOA1, SIRAL2, HCFC2, ESYT1, CSTB, INPP5B, ZNF579, CKM, DHH, GATD1, RAP2B, RPL8,
VAMP2, VPS35, SLCO2A1, HELZ, PTMA, ITPR2, SYNDIG1, ORAI3, SPAG7, CD5, CYP4F11, CYB561, TM2D3, RPS5, FUS, PRSS38, ITGB2, MTARC1, SIRT3, CLCN6, MPP2, CNP

Set: Diazinon
A member of the class of pyrimidines that is pyrimidine carrying an isopropyl group at position 2, a methyl group at position 6 and a (diethoxyphosphorothioyl)oxy group at position 4. (Chemical Entities of Biological Interest Ontology, CHEBI_34682)
Link: http://ctdbase.org/detail.go?type=chem&acc=D003976
